positive regulation of hematopoietic progenitor cell differentiation
Homo sapiens, Harmonizome dataset GO Biological Process Annotations

Any process that activates or increases the frequency, rate or extent of hematopoietic progenitor cell differentiation. (Gene Ontology, GO_1901534)

Link: http://amigo.geneontology.org/amigo/term/GO:1901534
Set type: biological process
Association: gene-biological process associations from curated gene annotations
Measurement: association by literature curation

Genes (11):
- FOXC1 (forkhead box C1)
- GATA2 (GATA binding protein 2)
- RAB7B (RAB7B, member RAS oncogene family)
- TESC (tescalcin)
- ZNF16 (zinc finger protein 16)
- KDM1A (lysine demethylase 1A)
- HMGB2 (high mobility group box 2)
- ZBTB1 (zinc finger and BTB domain containing 1)
- RCOR1 (REST corepressor 1)
- SCIN (scinderin)
- THPO (thrombopoietin)
